Organism: Homo sapiens
Source: Enrichr library Cancer Cell Line Encyclopedia
Set type: genes highly expressed in a cancer cell line relative to other lines
Resource: https://portals.broadinstitute.org/ccle/home

Genes (72):
SLC25A28, LOC100505583, RAMP1, KCNB1, SIRPD, XK, HRCT1, FGF12, LOC283914, NXPH2, PLAC9, P4HA3, LINC02912, POLR1E, SYT15, GRIN2D, CNTROB, ST8SIA2, EMD, SLITRK2, CHRDL1, CALML6, TWIST2, COL15A1, SLC1A6,
LOC100506247, NKX6-1, NTRK3, FGFRL1, BDKRB1, HOXC8, CLXN, FAM89B, SECTM1, RTN4RL1, GRHPR, SBSPON, SOD2, PRSS36, SLC6A9, CAMK4, OPTC, TATDN2, RHOBTB2, RSPO2, ASPG, SFRP2, CXCL6, FXYD7, CXCL5,
FBLN2, CYP27C1, DIO3, LRRN1, CTXN1, OXT, HTR2A, CDK20, TMEM234, TMEM222, TSSK2, GAS1, OTX1, FAM3A, PGF, FIBCD1, SPON2, GRIN2A, IER5L, EFNB3, RTL9, CNIH2

Set: BT549 BREAST
